absent upper blastopore lip
Xenopus laevis, Xenbase phenotype annotations

Absence of upper blastopore lip.

Identifier: XPO:0103319
Synonyms: missing upper blastopore lip

Genes whose perturbation gives this phenotype (4):
- rhoa.S (ras homolog family member A S homeolog): mRNA injection PMID:25480917
- daam1.L (dishevelled associated activator of morphogenesis 1 L homeolog): mRNA injection PMID:25480917
- rhoa.L (ras homolog family member A L homeolog): mRNA injection PMID:25480917
- daam1.S (dishevelled associated activator of morphogenesis 1 S homeolog): mRNA injection PMID:25480917
